# hypogonadotropic hypogonadism 22 with or without anosmia

Organism: Xenopus laevis
Source: Alliance of Genome Resources disease annotations
Evidence codes: IEA electronic annotation

A hypogonadotropic hypogonadism that has material basis in homozygous mutation in the FEZF1 gene on chromosome 7q31.

Associated genes (2):
- fezf1.L (FEZ family zinc finger 1 L homeolog): implicated via orthology, IEA based on FEZF1 (Hsa)
- fezf1.S (FEZ family zinc finger 1 S homeolog): implicated via orthology, IEA based on FEZF1 (Hsa)

Identifier: DOID:0090081
Synonyms: FEZF1-RELATED CONDITION; HH22
Parent terms: is a autosomal recessive disease; is a hypogonadotropic hypogonadism; is a Olfaction Disorders
